DAPK1 (death associated protein kinase 1)
Homo sapiens, KEA3, The Kinase Library library

Content: substrates predicted from peptide-array kinase motifs

Predicted substrates (834):
AANAT, ABI3, ABLIM1, ABLIM3, ACIN1, ACTL8, ADRA1D, ADRB1, ADRB2, AEBP2, AFDN, AGAP2, AICDA, AKAP12, ALKBH5, ALPK3, AMIGO1, ANKRD27, ANKRD33B, ANKRD34A, ANKRD35, ANO6, ANP32B, APBB1IP, APOBEC3B,
APOBEC3G, APTX, AQP2, ARCN1, ARFGAP1, ARHGAP11A, ARHGAP15, ARHGAP20, ARHGAP21, ARHGAP22, ARHGAP23, ARHGAP27, ARHGAP28, ARHGAP29, ARHGAP31, ARHGAP39, ARHGAP9, ARHGEF17, ARHGEF38, ARHGEF5, ARID4A, ARMC1, ASH1L, ASPM, ATF7,
ATF7-NPFF, ATG2A, ATL2, ATOSB, ATP11C, ATP1A1, ATR, ATRX, ATXN1, ATXN1L, AURKA, AURKB, AURKC, BAG6, BAHD1, BCL2L11, BCL9L, BCLAF3, BEGAIN, BICDL2, BIVM, BMP2K, BNIP3, BOD1L1, BORCS6,
BRAF, BRCA1, BRD1, BRPF1, BRSK2, BRWD1, BRWD3, CAAP1, CABLES1, CABLES2, CAD, CAMKK1, CASKIN1, CASP6, CASP9, CBARP, CBLL1, CBX4, CCAR2, CCDC120, CCDC86, CCDC88A, CCDC88B, CCM2L, CCNY,
CCNYL1, CCR7, CD163L1, CD74, CDC25A, CDC25B, CDC26, CDC27, CDC42BPA, CDC42EP1, CDCA2, CDCA7, CDK12, CDK13, CDK14, CDK16, CDK17, CDK18, CDKN1A, CDKN1B, CDR2L, CDT1, CDX1, CENPC, CENPO,
CEP128, CEP170, CFTR, CGB3, CGB5, CGB8, CGNL1, CHAF1A, CHD1, CHD2, CHD3, CHD8, CHERP, CHKB, CHORDC1, CHRND, CIC, CIT, CLASP1, CLIC6, CLK1, CLK3, CLK4, CLN3, CNOT12,
COL16A1, COPRS, CP, CRACDL, CREBZF, CRYBG1, CRYBG3, CTBP1, CTDSPL2, CTR9, CUX1, CWC22, CYS1, DAPK3, DCAF10, DDA1, DDX41, DEF6, DENND2A, DENND4A, DENND5A, DENND5B, DENND6A, DEPDC5, DEPTOR,
DGAT1, DGKZ, DKC1, DLC1, DMAP1, DMXL1, DMXL2, DNPEP, DNTTIP1, DOCK7, DPYSL2, DSP, DST, DTWD2, DUOX1, DVL2, DYNC1LI1, EEA1, EHBP1L1, EI24, EIF3A, EIF4B, ELOA, ELP2, EMSY,
EOMES, EPB41L3, EPS8, EPS8L2, ERBB2, ESR1, ESR2, ETV1, ETV5, EXO1, EXOC3L4, EXPH5, EYA1, EYA2, EZH2, FAM110A, FAM135A, FAM47A, FBXO41, FHDC1, FHOD3, FILIP1, FKBP15, FLNC, FMNL1,
FNBP1, FNBP1L, FNIP1, FOXP1, FOXP4, FRAT1, FRMD4B, FRYL, FSIP2, GABRB1, GABRB2, GABRB3, GAS2L1, GAS7, GCOM1, GFAP, GHDC, GIT2, GLCCI1, GLI3, GMIP, GNA12, GNA13, GOLGA3, GOLGA8H,
GOLGA8J, GOLGA8K, GOLGA8M, GOLGA8T, GOLM2, GON4L, GP1BA, GPATCH2, GPR15, GPR161, GPR174, GPSM2, GRAP2, GRIN1, GRK7, GRWD1, GTSE1, GUCA1B, H4C1, H4C11, H4C12, H4C13, H4C14, H4C15, H4C2,
H4C3, H4C4, H4C5, H4C6, H4C8, H4C9, HASPIN, HBP1, HEATR3, HECTD1, HEPH, HIC1, HIPK2, HLCS, HMBOX1, HNRNPK, HNRNPU, HPS5, HSD17B11, HSP90AB1, HUWE1, IER2, IGF2R, IL1A, IMMT,
INAVA, INCENP, ING5, INTS9, INVS, IQGAP2, IRAG1, IRF2BP2, IRF2BPL, IRS1, IRS2, ITGB4, ITPR1, JAKMIP3, JMJD6, JPH1, JPT1, KANK1, KANK2, KAT5, KAT6A, KCNAB1, KCNAB2, KCNH2, KCNJ1,
KCNJ13, KCNJ16, KCNK2, KCNK3, KCNK9, KCNN2, KCTD15, KCTD8, KDM2B, KDM3B, KIAA1671, KIF14, KIF16B, KIF20B, KIF23, KIF2A, KIF2C, KIF4A, KLC4, KLF5, KLHDC7B, KMT2A, KMT2B, KNL1, KRTCAP3,
KSR1, KSR2, LAG3, LARP1, LDB3, LEMD2, LIMA1, LIMCH1, LIMK1, LIMK2, LIPE, LLGL2, LMO7, LMOD1, LPIN3, LRCH3, LRP6, LRPAP1, LRRC41, LRRFIP1, LRRFIP2, LTF, LYAR, LYL1, LYST,
MACF1, MADD, MALT1, MAN2C1, MAP2, MAP3K11, MAP3K2, MAP4K1, MAP4K4, MAP7D1, MAP7D3, MAPKAP1, MARCHF7, MARK1, MARK2, MARK3, MARK4, MAST1, MAST2, MATR3, MCF2L, MCM2, MCM3, MCOLN1, MCOLN2,
MCTP2, MDM2, MEF2D, MEPCE, MEX3C, MEX3D, MICAL1, MICAL3, MICALL1, MIDEAS, MINK1, MITF, MKI67, MLPH, MLXIPL, MN1, MORC3, MPHOSPH8, MPIG6B, MPLKIP, MPRIP, MPZ, MRE11, MRM2, MS4A1,
MSANTD4, MTHFD1, MTMR10, MTUS1, MVD, MYBBP1A, MYBPC3, MYD88, MYH1, MYH15, MYL11, MYO10, MYO18A, MYO1E, MYO1F, MYO3A, MYO9A, MYO9B, MYOM3, N4BP1, NAB1, NAV1, NBEAL2, NCAPH, NCBP1,
NCF1, NCOR1, NCOR2, NDE1, NEB, NEBL, NEK4, NELFA, NEO1, NET1, NFATC2, NFATC4, NFKB1, NGEF, NHS, NHSL3, NIFK, NIN, NPAT, NRIP1, NSD3, NUDC, NUFIP2, NUMA1, OBSCN,
OFD1, ORAI1, OSBPL10, OSBPL11, OSBPL5, P3H3, P4HA1, PABIR1, PABIR2, PALM2AKAP2, PANK2, PARD3, PARD3B, PATJ, PATL1, PAWR, PBRM1, PCM1, PCNT, PCNX1, PDE10A, PDE11A, PDE3A, PDE3B, PDE4A,
PDE4B, PDE4C, PDE4D, PDE8A, PDE8B, PDLIM4, PDLIM5, PDZD2, PEAK1, PELI1, PFKFB2, PHACTR2, PHACTR4, PHC3, PHF24, PHF3, PI4KB, PIANP, PIGB, PIGX, PIK3CD, PIKFYVE, PIP5K1C, PITPNM2, PKD2,
PLCG2, PLD1, PLEC, PLEKHA3, PLEKHA5, PLEKHA6, PLEKHG2, PLEKHO1, PLIN1, PLIN5, PLK1, PLPP7, PLXNB1, PNN, POLR2M, POLR3C, POU2F1, POU2F3, POU3F2, POU5F1, PPFIBP1, PPHLN1, PPIP5K2, PPP1R11, PPP1R12A,
PPP1R12B, PPP1R12C, PPP1R13L, PPP1R1A, PPP1R1B, PPP1R1C, PPP1R3A, PPP2R5C, PPP2R5D, PRDX2, PRICKLE3, PRKAG2, PRKCA, PRKD1, PRKD2, PRKD3, PRKDC, PRPF38B, PRPF8, PRR14L, PRR36, PRUNE2, PTPDC1, PTPN12, PTPN14,
PYGB, PYGL, PYGM, PYGO2, QARS1, RABEP1, RACGAP1, RAF1, RAPGEF1, RAPGEF2, RAPGEF6, RARA, RARG, RASAL2, RASAL3, RASGRF1, RASGRP1, RASGRP2, RASGRP3, RASIP1, RASSF1, RASSF4, RB1CC1, RBL2, RBM12B,
RBM15B, RBM27, RBM34, RBM5, RCSD1, RECQL4, RELA, REM2, RGCC, RGS14, RGS18, RGS3, RHBDF2, RIF1, RIMS1, RIMS2, RIMS3, RIPK1, RIPOR2, RND3, RNF111, RNF157, RNF168, RNF19A, ROCK1,
RPL15, RPL18A, RPL34, RPS6, RPSA, RPTOR, RSBN1, RSF1, RSRC1, RTKN, RUFY1, RUNDC3A, RUVBL2, RYR2, S1PR1, SACK1G, SAFB, SAFB2, SALL3, SAP30, SAP30L, SAPCD2, SART1, SASH1, SAT1,
SAV1, SAXO6, SBSPON, SCAF1, SCAP, SCARF1, SCLT1, SCN7A, SEC23A, SECISBP2L, SELENON, SENP2, SEPTIN1, SETD1A, SETD2, SETD5, SETX, SF3B1, SH2D5, SH3PXD2A, SHCBP1, SHROOM3, SIAH1, SIK1, SIK2,
SIK3, SKI, SLAIN2, SLC18B1, SLC20A2, SLC3A2, SLC4A4, SLC6A15, SLC8B1, SLF2, SLK, SLX4, SLX9, SMARCA4, SMARCB1, SMCHD1, SMN1, SMN2, SNIP1, SNX1, SNX12, SNX2, SNX3, SNX4, SON,
SORBS2, SOS1, SOX9, SP100, SPEG, SPEN, SPN, SQSTM1, SRCAP, SRCIN1, SRF, SRRM1, SRRM2, SRSF12, SRSF2, SSH1, SSH3, SSTR5, STAG2, STAR, STARD13, STARD8, STIM1, STK11, STK11IP,
STK24, STMN2, STRADA, SUCO, SUN1, SUN2, SUPT6H, SYMPK, SYN1, SYT17, TAF15, TAGAP, TBC1D1, TBC1D2, TBC1D30, TBC1D4, TCF20, TERF1, TERF2IP, TEX2, THEMIS2, THOC5, TJP3, TMEM100, TMEM131,
TMEM163, TMEM177, TMEM217, TMEM40, TNC, TNIK, TNNI3, TNPO1, TNS1, TOR4A, TP53BP1, TPH1, TPH2, TPSAB1, TPSB2, TRA2A, TRA2B, TRIM17, TRIM3, TRPC1, TRPC3, TRPC6, TRPM4, TRPS1, TSC22D2,
TSPYL2, TTC14, TTC39B, TTK, TTN, TWIST1, UACA, UBA1, UBE2O, UBE2T, UBE3A, UBR5, UHRF1, ULK1, ULK2, USP34, USP40, UVRAG, VANGL1, VASP, WAC, WBP1, WDFY3, WDR26, WDR43,
WDR44, WDR62, WDR81, WNK1, WNK4, WRNIP1, WWC3, XAF1, YJU2B, YWHAB, YWHAG, YWHAZ, ZBTB44, ZC3H11A, ZC3H11B, ZC3HAV1, ZCCHC17, ZFC3H1, ZFP91, ZFR, ZMYM4, ZNF106, ZNF212, ZNF318, ZNF337,
ZNF394, ZNF507, ZNF512B, ZNF518A, ZNF609, ZNF687, ZNF691, ZNF839, ZZZ3
